Organism: Gallus gallus
Source: Gene Ontology annotations
Aspect: cellular component
Evidence codes: IEA electronic annotation

Genes annotated directly: part of, IEA (5):
ERAP1, FAP, USP1, WDR20, WDR48

Further genes annotated to more specific terms (82):
- A0A8V0XF68
- A0A8V0XZ67
- A0A8V0ZGA5
- A0A8V1A741
- ADRM1 (adhesion regulating molecule 1)
- AFG3L2
- CAPN2 (calpain 2)
- CASP2 (caspase 2)
- CASP8 (caspase 8)
- CFLAR (CASP8 and FADD like apoptosis regulator)
- CRADD (CASP2 and RIPK1 domain containing adaptor with death domain)
- ENY2 (ENY2, transcription and export complex 2 subunit)
- ESPL1 (extra spindle pole bodies like 1, separase)
- F3 (coagulation factor III, tissue factor)
- F7 (coagulation factor VII)
- FADD (Fas associated via death domain)
- HTRA2
- IMMP2L
- KAT2A (lysine acetyltransferase 2A)
- LOC100858626 (AN1-type zinc finger protein 2B-like)
- LRRC27 (leucine rich repeat containing 27)
- PAAF1 (proteasomal ATPase associated factor 1)
- PIGK (phosphatidylinositol glycan anchor biosynthesis class K)
- PIGS (phosphatidylinositol glycan anchor biosynthesis class S)
- PIGT (phosphatidylinositol glycan anchor biosynthesis class T)
- PIGU (phosphatidylinositol glycan anchor biosynthesis class U)
- PMPCA
- PMPCB
- PRICKLE1 (prickle planar cell polarity protein 1)
- PSMA1 (proteasome subunit alpha 1)
- PSMA2 (proteasome subunit alpha 2)
- PSMA3 (proteasome subunit alpha 3)
- PSMA5 (proteasome subunit alpha 5)
- PSMA6 (proteasome subunit alpha 6)
- PSMA7 (proteasome subunit alpha 7)
- PSMB1 (proteasome subunit beta 1)
- PSMB2 (proteasome subunit beta 2)
- PSMB3 (proteasome 20S subunit beta 3)
- PSMB4 (proteasome subunit beta 4)
- PSMB5 (proteasome subunit beta 5)
- PSMB7 (proteasome subunit beta 7)
- PSMC1 (proteasome 26S subunit, ATPase 1)
- PSMC5 (proteasome 26S subunit, ATPase 5)
- PSMC6 (proteasome 26S subunit, ATPase 6)
- PSMD1 (proteasome 26S subunit, non-ATPase 1)
- PSMD10 (proteasome 26S subunit, non-ATPase 10)
- PSMD11 (proteasome 26S subunit, non-ATPase 11)
- PSMD12 (proteasome 26S subunit, non-ATPase 12)
- PSMD13 (proteasome 26S subunit, non-ATPase 13)
- PSMD14 (proteasome 26S subunit, non-ATPase 14)
- PSMD2 (proteasome 26S subunit, non-ATPase 2)
- PSMD3 (proteasome 26S subunit, non-ATPase 3)
- PSMD4 (proteasome 26S subunit, non-ATPase 4)
- PSMD5 (proteasome 26S subunit, non-ATPase 5)
- PSMD6 (proteasome 26S subunit, non-ATPase 6)
- PSMD7 (proteasome 26S subunit, non-ATPase 7)
- PSMD8 (proteasome 26S subunit, non-ATPase 8)
- PSMD9 (proteasome 26S subunit, non-ATPase 9)
- PSME1 (proteasome activator subunit 1)
- PSME3 (proteasome activator subunit 3)
- SEC11A
- SEC11C
- SGF29 (SAGA complex associated factor 29)
- SHFM1 (split hand/foot malformation (ectrodactyly) type 1)
- SPCS3
- SPG7
- SUPT20H (SPT20 homolog, SAGA complex component)
- SUPT3H (SPT3 homolog, SAGA and STAGA complex)
- SUPT7L (SPT7-like STAGA complex gamma subunit)
- TADA1 (transcriptional adaptor 1)
- TADA2B (transcriptional adaptor 2B)
- TADA3 (transcriptional adaptor 3)
- TAF10 (TATA-box binding protein associated factor 10)
- TAF12 (TATA-box binding protein associated factor 12)
- TAF5L (TATA-box binding protein associated factor 5 like)
- TAF9 (TATA-box binding protein associated factor 9)
- TRRAP (transformation/transcription domain associated protein)
- UBQLN4 (ubiquilin 4)
- UBR1 (ubiquitin protein ligase E3 component n-recognin 1)
- UQCRC1 (ubiquinol-cytochrome c reductase core protein 1)
- USP22
- ZFAND2A (zinc finger AN1-type containing 2A)

GO term: peptidase complex
A protein complex which is capable of peptidase activity.
Identifier: GO:1905368
Synonyms: protease complex
Parent terms: is a catalytic complex
Child terms with annotated genes: SAGA complex (15); m-AAA complex (2); serine-type peptidase complex (9); endopeptidase complex (63)
